telomeric heterochromatin
Homo sapiens, Harmonizome dataset COMPARTMENTS Text-mining Protein Localization Evidence Scores

Heterochromatic regions of the chromosome found at the telomeres. (Gene Ontology, GO_0031933)

Set type: cellular component
Association: protein-cellular component associations from automated text-mining of biomedical literature
Measurement: association by text-mining

Genes (47):
C9orf78, H4C6, H4C8, H4C9, H4C11, H4C12, H4C4, H4C5, H4C1, H4C2, H4C3, H4C15, H4C14, H4C16, H4C13, H3-3A, H3-3B, H3-7, HIRA, H2BC18, H2BC5, H2BC26, H2BC9, H2BC4, H2BC7,
H2BC1, SUV39H2, KMT5C, KMT5B, TERF1, NMUR2, CBX1, SALL1, NOL3, H3C13, H3C15, H3C14, TNKS, CBX3, SUV39H1, LGALS4, SETD2, ATRX, TERT, RIPK4, POT1, CBX5
